# 20421498-TableS4

Organism: Homo sapiens
Source: Harmonizome dataset GeneSigDB Published Gene Signatures
Set type: PubMedID
Association: gene-PubMedID associations by PubMedID of publication reporting gene signature
Measurement: association by data aggregation

Genes (23):
AKR1B10, C1QA, C1QB, CCL18, CCL5, CD52, CD74, COL1A1, FCRL5, FYB1, GNLY, GPNMB, GZMA, GZMB, HLA-DQA1, HLA-DQB1, IGHM, IGKC, KRT19, KRT7, POU2AF1, SLAMF7, TNFRSF17

Study: PMID:20421498
Link: http://genesigdb.org/genesigdb/signaturedetail.jsp?signatureId=20421498-TableS4
